Disease: immunodeficiency 9
Species: Homo sapiens
Database: Rat Genome Database disease ontology annotations
Description: A T cell deficiency characterized by early onset of recurrent infections due to defective T-cell activation, ectodermal dysplasia, and congenital myopathy that has material basis in homozygous or compound heterozygous mutation in the ORAI1 gene, which encodes a subunit of the plasma membrane calcium channel CRAC, on chromosome 12q24.31.
Identifier: DOID:0111976
Synonyms: CID due to ORAI1 deficiency; combined immunodeficiency due to ORAI1 deficiency; IMD9; immune dysfunction with T-cell inactivation due to calcium entry defect 1
Parent terms: is a autosomal recessive disease; is a T cell deficiency; is a severe combined immunodeficiency
Evidence codes: EXP inferred from experiment; IAGP association of genotype and phenotype

Genes annotated directly (1):
- ORAI1 (ORAI calcium release-activated calcium modulator 1): EXP from CTD; IAGP from ClinVar; IAGP from OMIM; 12 more
